Set: SMC4
Species: Homo sapiens
Database: Harmonizome dataset MSigDB Cancer Gene Co-expression Modules
Description: structural maintenance of chromosomes 4. Members of the structural maintenance of chromosomes, or SMC, family (e.g., SMC1A; MIM 300040) are critical for mitotic chromosome condensation in frogs and for DNA repair in mammals.[supplied by OMIM, Nov 2010] (NCBI Entrez Gene Database, 10051)
Link: http://www.broadinstitute.org/gsea/msigdb/cards/GNF2_SMC4L1
Set type: co-expressed gene
Association: gene-gene associations by co-expression of genes across collections of microarray samples
Measurement: gene expression by microarray or RNA-seq

Genes (84):
NUSAP1, TOP2A, PCCB, ASPM, DEK, FBXO5, RAD51AP1, MRPL35, SUPT16H, SLBP, RRM1, VRK1, FEN1, PCNA, CKS2, KIF11, EIF2S1, RFC3, FANCI, USP1, NASP, CENPF, PCLAF, COPS3, TTK,
EXOSC8, FOXM1, MCM4, H2AX, AURKA, ANP32E, RFC4, E2F8, SRSF1, CKAP2, TMPO, GMNN, ANP32B, CDCA8, DTL, CDK1, CBX3, SERBP1, GINS2, NUP153, DLGAP5, ZWINT, KIF18B, MCM3, RACGAP1,
HNRNPAB, METAP2, CCNB2, PRC1, DKC1, HMGB2, DTYMK, MCM7, PRIM1, GINS1, CCNA2, DHFR, NDC80, DUT, SHCBP1, HMMR, DNAJC9, SNRPD1, PLK4, MCM5, MCM2, HNRNPA3, SNRPG, SMC4, TYMS,
POLE2, GAR1, ZWILCH, SMC2, HAT1, BUB1B, SSRP1, CDC20, MSH2
